Organism: Rattus norvegicus
Source: Gene Ontology annotations
Aspect: molecular function
Evidence codes: IBA biological aspect of ancestor; IDA direct assay; IEA electronic annotation

Genes annotated directly (1):
- Trh: enables, IDA PMID:12369739; IEA; IBA

GO term: thyrotropin-releasing hormone activity
The action characteristic of thyrotropin-releasing hormone (TRH), a hormone released by the mammalian hypothalamus into the hypophyseal-portal circulation in response to neural and/or chemical stimuli. Upon receptor binding, TRH increases the secretion of thyroid-stimulating hormone by the anterior pituitary.
Identifier: GO:0008437
Synonyms: thyrotropin releasing hormone activity; TRH activity
Parent terms: is a hormone activity
